Organism: Rattus norvegicus
Source: miEAA, GO Annotations indirect mature

microRNAs (3):
rno-miR-27b-3p rno-miR-190a-5p rno-miR-34a-3p

microRNA set: cellular response to macrophage colony-stimulating factor stimulus (GO:0036006)
